Organism: Homo sapiens
Source: Harmonizome dataset CTD Gene-Chemical Interactions
Set type: chemical
Association: gene-chemical associations by manual literature curation
Measurement: association by literature curation

Genes (3):
- MME (membrane metalloendopeptidase)
- MMEL1 (membrane metalloendopeptidase like 1)
- NPPA (natriuretic peptide A)

Set: candoxatrilat
A dicarboxylic acid monoamide obtained by formal condensation between the amino group of cis-4-aminocyclohexanecarboxylic acid and the cyclopentanecarboxylic acid group of 1-[(2S)-2-carboxy-3-(2-methoxyethoxy)propyl]cyclopentanecarboxylic acid. A potent inhibitor of neutral endopeptidase (NEP, neprilysin, EC 3.4.24.11), it is used as its 2,3-dihydro-1H-inden-5-yl ester prodrug in the treatment of chronic heart failure. (Chemical Entities of Biological Interest Ontology, CHEBI_3354)
Link: http://ctdbase.org/detail.go?type=chem&acc=C060942
